Organism: Schizosaccharomyces pombe
Source: PomBase single-locus phenotype annotations

Genes whose perturbation gives this phenotype (1):
- snu32 (ncRNA): snu32-+50 (nucleotide_mutation, Not assayed or wild type, gel electrophoresis) PMID:20609363; snu32-+41 (nucleotide_mutation, Not assayed or wild type, gel electrophoresis) PMID:20609363; snu32-+56 (nucleotide_mutation, Not assayed or wild type, gel electrophoresis) PMID:20609363; 1 more

Phenotype: abnormal box C/D snoRNA 3'-end processing
A cellular process phenotype observed in the vegetative growth phase of the life cycle in which formation of the mature 3' end of a box C/D snoRNA molecule is abnormal.
Identifier: FYPO:0003686
Synonyms: abnormal box C/D snoRNA 3'-end processing during vegetative growth
Parent terms: is a abnormal RNA 3'-end processing {xref="PomBase:vw"}
